EGR1 (Homo sapiens): relations recorded in curated interaction databases

EGR1 interacts with ARID2 (IntAct/BioGRID) [PMID 26496610]; ATF2 (BIND) [PMID 15546613]; BRCA1 (BioGRID) [PMID 29656893]; CDC6 (BIND) [PMID 16109380]; CDKN2A (IntAct/BioGRID/HPRD) [PMID 19057511]; CEBPB (BIND/BioGRID/HPRD) [PMID 12947119, 22260630]; CIDEC (BioGRID) [PMID 24742676]; CRBN (BioGRID) [PMID 30385546]; CREBBP (BIND/BioGRID/HPRD) [PMID 9806899, 15225550]; CSNK2A1 (BIND/HPRD) [PMID 8662759, 15893730]; CSNK2B (BIND) [PMID 15893730]; CTDP1 (BIND) [PMID 15893730]; CTNNB1 (IntAct/BioGRID) [PMID 21743491]; DCAF6 (BioGRID) [PMID 36688959]; DNAJC8 (IntAct/BioGRID) [PMID 26496610]; DNMT3L (BioGRID) [PMID 24952347]; DR1 (BIND) [PMID 15893730]; DRAP1 (BIND) [PMID 15893730]; E2F1 (BIND) [PMID 15706352]; E2F2 (BIND) [PMID 15706352]; E2F3 (BIND) [PMID 15706352]; E2F4 (BIND) [PMID 11799067, 15525513, 15706352, 15782160]; EP300 (BIND/IntAct/BioGRID/HPRD) [PMID 9806899, 15225550, 20018936, 20089040]; ERBB3 (BioGRID) [PMID 12840049]; ERCC3 (BIND) [PMID 15893730].
EGR1 interacts with FBXW7 (BioGRID) [PMID 36240645]; FOSL2 (IntAct/BioGRID) [PMID 26496610]; FOXM1 (BIND) [PMID 15654331]; GADD45A (BIND) [PMID 15616591]; GADD45B (BIND) [PMID 15616591]; GTF2F1 (BIND) [PMID 15893730]; IL1B (BioGRID) [PMID 22455954]; JUN (BIND/HPRD) [PMID 11278640, 15546613]; JUNB (IntAct/BioGRID) [PMID 26496610]; JUND (IntAct/BioGRID) [PMID 26496610]; KDM5A (BIND) [PMID 15949438]; LEF1 (IntAct) [PMID 21743491]; MAGEB2 (IntAct/BioGRID) [PMID 26496610]; MCM5 (BIND) [PMID 16109380]; MDM2 (BioGRID) [PMID 15225550, 34615546]; MED23 (BIND) [PMID 15893730]; MED6 (IntAct/BioGRID) [PMID 26496610]; MIDN (IntAct/BioGRID) [PMID 28514442, 33961781]; MTDH (BioGRID) [PMID 22199357]; MYC (BIND) [PMID 15944709]; NAB1 (IntAct/BioGRID/HPRD) [PMID 7624335, 28514442, 33961781]; NAB2 (BioGRID/HPRD) [PMID 8668170]; NEAT1 (BioGRID) [PMID 35997641]; NEDD4 (IntAct/BioGRID) [PMID 35044719]; NES (IntAct/BioGRID) [PMID 28514442].
EGR1 interacts with NFATC1 (BioGRID) [PMID 12560487, 19915002]; NFATC2 (BioGRID/HPRD) [PMID 12560487, 19915002, 27637333]; NGFR (BioGRID) [PMID 18378044]; NTRK1 (BioGRID) [PMID 18378044]; ORC1 (BIND) [PMID 16109380]; ORC2 (BIND) [PMID 16109380]; ORC4 (BIND) [PMID 16109380]; PFDN5 (BioGRID) [PMID 18281035]; PHIP (IntAct/BioGRID) [PMID 26496610]; PITX1 (BioGRID/HPRD) [PMID 10082522]; POLR2A (BIND) [PMID 15899964]; POLR2D (BIND) [PMID 15893730]; POP1 (IntAct/BioGRID) [PMID 26496610]; PSMA3 (BioGRID/HPRD) [PMID 12379479]; PSMD2 (IntAct/BioGRID) [PMID 26496610]; PTEN (BioGRID) [PMID 21354147]; RB1 (BIND) [PMID 15949438]; RBL2 (BIND) [PMID 15525513, 15949438]; RELA (BIND/BioGRID/HPRD) [PMID 10671503, 15616591, 19915002]; RHOBTB1 (BIND) [PMID 15949438]; SNAI1 (IntAct/BioGRID) [PMID 20121949]; SP1 (BIND/IntAct/BioGRID/HPRD) [PMID 12569082, 20121949]; SRA1 (BioGRID) [PMID 20398657]; SREBF2 (IntAct/BioGRID) [PMID 20936779]; ST6GALNAC6 (BioGRID) [PMID 35997641].
EGR1 interacts with STAT5A (BIND) [PMID 15735688]; SUB1 (BIND) [PMID 15893730]; SUMO1 (IntAct) [PMID 19057511]; TAF1 (BIND) [PMID 15899964]; TBP (BIND) [PMID 15893730]; TBX2 (BioGRID) [PMID 20348948]; TCF4 (IntAct) [PMID 21743491]; TLE3 (BioGRID) [PMID 37689310]; TP53 (IntAct/BioGRID/HPRD) [PMID 11251186, 14744935, 15225550, 21325822]; TP53BP1 (BioGRID) [PMID 29656893]; TRIM72 (BioGRID) [PMID 35438597]; VDR (IntAct) [PMID 20089040]; WDFY1 (IntAct/BioGRID) [PMID 28514442]; WT1 (BioGRID) [PMID 19067769]; WWP1 (BioGRID) [PMID 35997641].
EGR1 is in a complex with EP300 (CORUM) [PMID 15225550].